Organism: Homo sapiens
Source: Harmonizome dataset GeneSigDB Published Gene Signatures
Set type: PubMedID
Association: gene-PubMedID associations by PubMedID of publication reporting gene signature
Measurement: association by data aggregation

Genes (91):
BCAT2, UBE2V1, COQ7, HNRNPDL, IK, GAS5, CAT, PIP4K2C, LAMB2, CELF2, PPID, NPHP1, SHCBP1, CYP4F8, AOC3, BIRC2, CLPTM1, NSDHL, AP1S2, TPI1, LYZ, WDFY1, PVT1, CLCA3P, UCHL5,
ST3GAL6, SLC13A2, TBCE, PFN1, SIX5, SLC3A2, ST3GAL3, PALS2, PDCD4, SMC2, TAGLN2, ECI2, GLRX, B3GNT3, ASPA, DNASE2, STXBP2, OSBPL1A, NAP1L1, SORD, LPAR1, LSP1, CENPK, SYNCRIP, ST3GAL4,
BASP1, CD9, MDK, AK3, HOXB9, PIP5K1B, TTC3, ARHGDIB, ALDOC, GPAM, FBXO3, NKX2-1, AQP4, ATR, GBA1, ADH1A, ATP6V1B2, ADA, RIOK3, SNRPF, RPS24, ENTPD7, SLC15A2, SMARCE1, CD52,
SLC5A3, DTD1, S100A4, GIMAP1, CSTF1, SRGN, DUSP6, XCL1, TAC1, ABCE1, ACTN4, SYNGR2, PRLR, EPCAM, TNFRSF11A, ACVR1

Set: 15705887-Table3
Study: PMID:15705887
Link: http://genesigdb.org/genesigdb/signaturedetail.jsp?signatureId=15705887-Table3
